GO term: negative regulation of endothelial cell proliferation
Species: Xenopus tropicalis
Database: Gene Ontology annotations
Description: Any process that stops, prevents, or reduces the rate or extent of endothelial cell proliferation.
Identifier: GO:0001937
Synonyms: down regulation of endothelial cell proliferation; down-regulation of endothelial cell proliferation; downregulation of endothelial cell proliferation
Parent terms: is a regulation of endothelial cell proliferation; is a negative regulation of epithelial cell proliferation
Regulates: negatively regulates endothelial cell proliferation
Aspect: biological process
Evidence codes: IBA biological aspect of ancestor

Genes annotated directly: involved in, IBA (4):
tnmd, cav2, cnmd, cav1
